Organism: Homo sapiens
Source: Harmonizome dataset DepMap CRISPR Gene Dependency
Set type: cell line
Association: gene-cell line associations by sensitivity of cell line to gene knockdown
Measurement: relative cell proliferation

Genes (1505):
CBL, ACVR1, ADAM28, APOD, ARHGEF3, H4C8, FBXO40, CLEC4C, SLC25A23, OPN1SW, SLC35D4, POU3F2, H2BC1, RNF17, SMOX, BASP1, BLOC1S2, GPR21, IYD, ADD1, UBXN7, CALHM6, MELK, ATP8B4, ANXA5,
ZNF578, KCNC3, PKD2L2, VAMP3, ERG28, NEB, TMEM50A, ATF7IP2, SYT9, PBK, IL4, AKAP11, SORL1, FAM174B, RBM45, ARMCX5, PDE9A, TNRC6A, TTC16, KIAA0319L, TPD52L3, GDI1, GRAMD1B, RGS20, MC3R,
POTEC, KCNJ1, KCNH8, CNTNAP4, ARMCX3, SMO, PIWIL1, TRIML1, BROX, LRMDA, ADAM33, ARHGEF18, RIPPLY2, NEFH, MGARP, ZNF750, TBC1D5, HACE1, CLCN2, CEMIP2, GOLGA3, B3GALNT1, FLNA, PRSS16, NKX3-1,
ZNF585B, CMTM2, KCNRG, PPT2, SLC66A1, SYNE1, DMGDH, CYP24A1, SAMD9, TTC29, PARP14, GPR146, DNAAF8, MET, TACR3, BBS4, ECI2, C2CD2L, BRINP3, SGCB, HTR3B, TENT4A, ATAD2B, ZNF816, ZFP14,
RARB, SNCAIP, HAS3, PLB1, PAH, SLC23A2, ARHGEF12, PP2D1, HRH1, ACSM2A, MAPKAPK2, DPP4, CNGA1, LIPH, EIF2A, FLRT2, KIF1A, NCOA7, SEC14L4, MCF2L, IVD, C14orf39, IER5L, DNAJB9, ARSH,
NECTIN4, BPIFB1, MINDY3, LAMP3, SLC35E1, NHERF4, SUN3, STMN2, CD86, CHMP4A, ARMH4, LGALS8, ZC3H15, DST, RAB11FIP4, HCAR3, ANGPT2, OTULIN, ANKRD29, ZNF485, ZNF517, SLC38A8, BANK1, PCDHB6, KRT26,
ERO1B, PGAM2, NLRP7, CC2D1A, IRGQ, KBTBD13, FAM161A, KBTBD4, MYZAP, PTGS2, LYZL4, FNDC3B, FAM149A, IL5, CHRM3, HLA-DQA2, DYRK3, CYP39A1, ZNF790, CALCRL, ZC3H11D, EGR3, GRIN2B, MRC1, HEATR4,
B4GALT7, ALPL, FAM234A, DUSP6, PAEP, ZNF763, SLC40A1, ZUP1, OTOS, RAB37, DPPA4, FBXO45, RAB23, TRIM24, ADAMTSL1, TRAPPC12, IKZF4, SLCO3A1, CTLA4, HDAC10, TAAR5, ADAMDEC1, HGH1, PTH, CYTH3,
GRM7, PRRX2, TMT1B, SPG7, PDK1, ARFGEF3, CUEDC1, CDC42BPA, ABCB10, ADRA2C, NRN1, CPLX1, PIGN, MMP20, FOXR1, TGFB2, KLRC2, CREB1, SLC38A4, FAM193A, P2RX2, ANKRD9, CYBC1, ATP2C2, DRAM2,
OSBP2, HES4, SERPINB4, CPO, PUM3, CNOT10, RGS10, KRTAP19-7, KCNC1, SRPK3, CCNE2, DDI1, C4orf17, CAPN9, NUP62CL, ZBTB20, DLX2, HOOK3, PAFAH2, ZNF766, GPR68, IL17RE, IPCEF1, SPATC1, NCSTN,
HLA-DPB1, AGR2, SERPINB9, FAM167A, ANKFN1, ZNF473, CD69, TACSTD2, TTN, UAP1L1, CNNM4, LHX3, ATM, OPRPN, GHDC, SGK2, ACTRT3, RFLNA, DDHD1, ARHGAP5, DRP2, SELENOI, ARL1, UGGT1, EPHB6,
CLHC1, MPST, ABCB8, UPP1, TMEM151B, FUT8, UQCC5, IL2, OGFOD2, SPRYD7, SEC22C, MUCL1, SERPINA9, PPT1, ATG4C, CLIC4, ELK1, LINGO2, PSMD5, TMEM40, IMPACT, EPB41L1, SPTB, GPR157, PDE3B,
ZNF140, UBP1, ZNF280D, LAMA5, PARD6A, CRBN, CCDC88C, CATSPERT, RNF223, SPMIP8, KAT6A, SLC17A5, SDF4, MAP2K6, NT5DC1, LCE6A, GOLGA1, HPCAL1, KDM3B, ZC2HC1C, PLA2G2E, FNIP1, NFIB, RSU1, PTN,
ROPN1L, SMARCC2, SOHLH1, FAM193B, GLA, FAM9B, GALNT9, NUPR2, IQSEC3, EBLN1, PECR, LAMB4, PMCH, PWWP2A, ARHGEF6, TCTN1, UNC13C, EEIG1, PKDREJ, LNX1, NTRK2, CLU, BPIFB3, RAB40B, CDKL2,
RANBP9, ARHGDIA, RHOG, PRND, RAPGEF1, MRNIP, VAT1L, ASB1, ZP4, CEP128, PREX1, TMEM278, KRTAP23-1, HRH2, CXXC5, DNAAF2, RHOBTB2, TMEM187, QTGAL, ADAM12, ADGRV1, ADGRG2, TM9SF3, CSTF2T, PKN3,
NME1, BHLHE40, SCG2, ANKS1B, SPAG16, ADARB2, LTK, PLOD1, GBE1, BDH1, B3GAT1, GFUS, CIMIP2C, RSPH1, CA9, SSX7, CAPN7, SIAH2, MID1, KRTAP13-3, GLRX, PRDM9, PSMB11, CSTA, PCDHGA2,
KLK6, KLHL41, EFEMP1, TEX11, FZD3, ISLR2, ZNF486, CARHSP1, ZNF136, ZBTB46, FHDC1, TMEM17, BBS7, ARFIP1, CPD, TNFSF4, ORC2, GSC2, CHFR, KPNA6, KCNB1, SOX2, SH2D5, NEK6, FERRY3,
FSTL1, HLF, GPR32, SLC22A3, CBR4, NBN, CASZ1, LMCD1, FAM9A, CSN1S1, SSUH2, PACSIN1, CRAT, CCDC81, TNFRSF17, SLK, POLM, ZNF320, GNA12, TM6SF1, ITGBL1, APLNR, FASTKD2, ZNF704, SECTM1,
NAPEPLD, SUN1, PUSL1, SETBP1, DLEC1, HSPA12B, EDEM1, TIGD7, PBDC1, UNG, CATSPER2, CCNB2, ALLC, PHF8, BHLHE22, HRH4, ZNF280A, GP1BA, CACNA1I, MRC2, ZBTB45, TSHZ2, ARHGEF11, LCP2, ODF1,
FOXH1, TSKU, ISM2, ASB7, CSTB, MFSD8, OLFM3, ARL8B, NDST1, ATF6B, CFAP43, MSLN, PGR, ZNF547, SPINK6, RAPH1, MPIG6B, NACC2, CCNT2, MAFA, ANKRD65, DMRTC2, PCP4L1, KRT76, DPPA2,
NGB, MUC22, IBSP, PAG1, NRTN, LANCL3, MLF1, LSP1, SPDYE4, NKD1, FOXL2, FAM47C, CD44, STRBP, PLEKHB1, DNASE1, CLN6, KIF3A, PTPRB, TMED6, CPZ, B3GALT4, IAH1, CSK, ITGB2,
SPMIP4, SLFN12, ALDH8A1, POFUT3, POTED, GRK7, NEU1, MS4A7, AFMID, SEMA6B, CROCC, IFIT3, SLC24A5, FLCN, IQCF6, SLC33A2, KLK2, TTPAL, SHROOM1, SLC35C1, RBP4, ZNF700, PIF1, DOCK9, MYO1G,
ERLN, KRTAP19-2, NOMO2, TEX46, CTNNBIP1, RBP2, TAB1, ARHGEF10L, GABARAP, RBFOX1, PIR, ATP2C1, ZFYVE28, TTC33, WDR59, MAP2K5, SELENOO, PCK2, BPNT1, UBE2Q2, EML5, APOBEC3A, KLKB1, LAMTOR1, ECEL1,
IQCF5, PLIN1, TEX13B, PNMA8B, OXR1, FAM174C, ITM2C, CYP11A1, ASB8, SPHKAP, LBX2, KIT, MAGED2, NTN1, BMPR1A, AASDH, SH3BP2, ATP2A3, LZTS3, ACSM4, ZNF707, ZNF771, TBC1D12, SFI1, TMEM14B,
UBN1, MESD, SYCP2L, EID1, HCAR2, ZNF225, GAS6, AGPAT4, PARK7, GAS2L3, PDCD1, ANTKMT, SNAP25, FAR2, MAP2K7, TRIO, ZAP70, IQSEC2, TMCC3, SECISBP2L, TMPPE, PRKAR1A, CASP10, RNF19A, ZBTB2,
CAVIN4, DEFB115, CAB39L, DYNC2LI1, SLC10A2, GPHA2, FRMD1, SNX19, MYCBPAP, UBR2, CASP5, BAHD1, ZNF560, PKP4, MPZL3, KLHL15, HINT2, SACK1H, AKAP13, ABCC3, CEBPD, LMTK1, CYP2F1, NUMBL, VIT,
SLC25A29, SPSB3, NEBL, ZNF730, ZNF584, SH2D1A, CHST5, MYO10, DGKG, LRRK2, LRRFIP1, LUZP2, DEFB136, CPNE6, POU4F1, FAT2, DGKA, IFT81, PRCP, ENHO, UBE2V2, ABHD17C, PCDHGA3, SLC26A1, PEX39,
DHX32, SGTB, RANBP10, ADO, SMOC2, RAB22A, TDRD9, PLD6, RNASE6, GUCY2C, ALDH3A2, DCAF8L2, GFRAL, ZNF25, PPDPF, MMP21, MARCKSL1, PRDM16, KAT14, RAB8A, NTN3, COL14A1, GIGYF1, MYH7, SLC3A1,
DRG2, KRTAP19-6, OSTN, CILP2, TMEM209, ADCY3, DGKB, ACAP3, IGFL3, LIPE, DNAH14, MOB1A, BRPF1, FAM13C, MXD1, CACNA2D1, ZNF488, PCBD2, NELL2, SETD9, PIK3R2, UVSSA, BAZ1B, KISS1R, TAPBPL,
ACP6, FBN3, CAMK2N2, LIX1L, FOSL2, RPS6KL1, GNRH1, CHRNA5, DMRT1, ABCA3, SLITRK4, C4BPA, NAV1, ATOH8, PDGFRA, TM9SF4, RAD52, TOR1AIP2, KDM1A, MMP13, CACNA1F, CST5, SEC16B, KMT2A, CHST3,
PIK3CB, SEC23IP, GLIPR1L2, PTPN1, SCPEP1, GJA1, DNAJC24, MRAP, FBXL22, ASCL2, DPEP1, TRAF7, FAM43B, CPNE8, FBXO6, KDM4E, IGF2BP2, ABCA2, ABRACL, CHD3, CNTN6, PRKCZ, SLC25A41, TBC1D22B, ADGRL4,
THEM4, SPATA33, SHPRH, AKR1B15, DRC1, TOX, VIM, PAN3, ACER2, APH1A, ERCC6L2, ACAD8, CNTNAP3B, CATSPERE, IL10, ACAD10, KDM3A, ACTA1, LYSMD4, SPP2, PLPPR3, CHAD, NPR3, CPA4, A2ML1,
NPBWR1, TNK1, ASPSCR1, NME9, LRCH3, ZNF333, LTBR, OCRL, MTMR14, DEF8, GRID2IP, C1orf105, ANKRD50, GLP2R, AKIP1, CFI, OTP, ST6GALNAC1, P3H2, PALM3, CLDN11, SYT6, PLXND1, CALHM3, ARHGAP32,
TECTA, CYP4A11, PDE6G, LCNL1, BLTP3B, OC90, CCDC71L, MXRA5, NME4, KCNK17, ATAD2, EXTL3, ZNF548, ST6GALNAC6, BTRC, MED12L, CFAP57, LRP1B, TM2D2, DIABLO, C1orf198, FOXM1, DYNLT2B, NLRP13, PLAC8,
NPBWR2, CDCP2, TUBB2B, COLGALT1, C3orf70, PNCK, ELOVL1, NEURL4, PDIA3, MMUT, CREBRF, NCS1, RILP, HSD3B1, CCL13, PTH2R, SCAMP4, CCDC69, TXNDC8, NUDT16L1, TRIM33, SEMA5A, CDCA2, HOXD12, SLX4,
SURF4, CLC, H3-4, REN, MLLT1, SCN4B, PSMB10, SLC51A, PUS3, ARL9, FGFR1OP2, E2F1, JPT2, SH3D19, TPSD1, NLRP1, LIPF, ZFP2, EIF4ENIF1, MGAT4B, UBE2T, MALL, NIPAL4, GABRE, AANAT,
ADGRF5, CXCL2, PLK5, GID4, DIAPH3, PRR30, A3GALT2, TMUB1, SLC30A10, MAPKAP1, ADRA1D, PFDN4, FBXO28, SOAT1, ERMP1, GRIA3, RRH, ZRANB1, HERC2, PSENEN, SIGLECL1, HIGD1A, ELK4, ZNF775, HSBP1,
CPNE9, CSMD1, PIAS1, TPM1, TENT5B, KCNK2, UGT1A1, WNT4, HOXB1, ZNF337, TMEM64, ALG8, SEC62, JAGN1, MSC, KCNA7, TANC1, MEGF9, SLC35B4, OTUB2, MTHFR, SLC1A1, GGTLC1, NR2F1, GOLPH3L,
P2RY14, CHD1, PDE8A, FCAMR, PCDHA3, DNAJC4, ARID1A, KMO, CMTM7, MRI1, VWC2L, TOMM20L, FAM43A, MYO1E, CLDN25, FURIN, ZNF438, CHST12, ZNF534, DSG2, KRTAP13-1, ADAP1, PSG1, HOXB9, KRT4,
OPN5, OGFOD3, CDC25B, AKR7A2, TMEM11, ACD, DCDC2, TMEM9B, RYR3, TXNDC15, PSG4, APBB1, NRG2, ZNF91, FUCA1, FANCI, IFNA16, SIRPB1, CXCL3, BLMH, MIDEAS, ARHGEF5, WDR93, TRAPPC13, STRADA,
GARIN1B, CDHR4, QRICH2, ACADSB, ZNF385A, NECAP2, VAMP1, KCNMA1, TCHP, TMPRSS4, KLK8, FNIP2, PPP1CC, NCR1, ARHGAP15, TMEM63A, CD63, AJM1, KLRC3, ADAD2, ZNF233, KRTAP10-10, PHYHD1, ICAM5, AIP,
HOXC13, FMO2, AMOTL1, LAMB1, ZFYVE26, THSD7A, P4HA2, MB, TMEM235, DYNLRB2, CD163, DEK, LCOR, DGKD, PLK2, EEF1E1, DLX3, CCDC157, ARV1, HPF1, KIFC1, CFAP100, SYT16, GAPDHS, C19orf84,
FMC1, GIT1, ATG3, UQCC4, ZSWIM8, EGFL6, PIGP, DGKQ, LARP4, TIAM2, TPTE2, ACAD11, NTNG2, CCDC43, SOX9, RASGRP4, HDAC5, ANKRD12, MMAA, ADSS1, MORC1, APOO, CHRNE, PTAR1, NGEF,
ATP8A2, FAM25A, MUC15, ZNF454, AOX1, GUCY1A1, FANCD2OS, C1orf122, ADAMTSL2, GMPR, ZNF607, MNMIP1, CCDC97, PRDM7, FBXL20, ELANE, PLA2G2F, NCF2, GLG1, UBALD2, LOXL3, DAZL, NADK, C19orf73, LARP7,
ZBED2, ZDHHC3, DCAKD, LRRTM2, XAGE5, HSPG2, FAM227B, ZFP69, CAPN10, PSKH2, IRX6, KSR2, KRTCAP3, PPP1R1B, NKAIN1, PCGF5, KCNJ6, APBA1, ZDBF2, B4GALNT3, RPGR, CFAP157, ATP13A4, SLC1A6, ADAMTS9,
DOT1L, L1CAM, CSNK1G2, BABAM1, FOXO1, RAPGEF5, TTC13, LAGE3, GATAD1, PSME1, TGM3, CHID1, PRM2, RCBTB2, BBIP1, BACE1, PLCL2, LEPROT, VCF2, HAT1, VAPA, CPB1, ADAD1, DLX1, TATDN1,
ZNF273, ZNRF1, PRR4, ZNF69, FHOD3, GRID1, SLC25A46, TM4SF4, ARL4A, MPO, RDM1, MAFF, SMIM12, XYLT2, BCL7A, HMBOX1, CCER1, OBSCN, SMAD9, RTL9, TPPP, ABCB9, BBLN, ATF6, PTPRD,
FATE1, LIN54, KCNJ13, NT5C1A, CORO7, TOMM5, SRGAP1, COG2, IL17C, CCL26, CLDN20, ADH5, ETNPPL, IGDCC4, CFAP300, CCDC62, HLA-A, DNAH11, ANO9, SORCS2, MIX23, UBE2G2, PEX11G, VSTM5, PRR7,
SLC37A1, GPR35, C1QB, KLF8, STK11, MFSD12, SCYL3, CHRNG, UCP3, CRIM1, ZNF311, CEP164, MMD2, GOLT1B, CSF3R, KBTBD3, SLC35H1, TNRC6C, LRATD2, SPATA19, PRKD1, PLEC, ABTB1, TMEM100, IFNA14,
WNK3, RNF41, SLC2A3, PGAP6, TMEM82, CYFIP1, NCMAP, TSHZ1, C2orf69, SSX3, RANBP6, TEAD1, PCDHA8, GATA5, RAD23A, COL4A4, SPMAP2L, NEO1, TAS1R3, MMP26, AIMP2, SYT1, BORCS8, MPP1, KMT2B,
TMEM236, RNF38, ADAP2, COMP, SLC25A20, FOXF1, PRSS12, BOK, ZFP28, SLC30A3, EIF3K, ERO1A, TNIP3, TCTN2, GOLT1A, CARMIL1, REEP2, SOX6, THAP5, SCARF1, TARS3, MTFR1L, PLA2R1, GLT8D2, NODAL,
PLK3, WIPF3, GIT2, CDRT15, NEDD4, TRIM25, C3orf38, CA5A, FMO4, PGAP4, YIPF1, KCNQ2, LRRN3, DLG5, BRI3BP, SPDYA, ZNF441, OSBPL2, KRABD2, BPIFA1, STEAP4, ZFX, TAPT1, PIM1, IGSF23,
TRIP11, ANKRD11, EAF2, IBTK, PLPP7, MYOM2, ZNF835, BMF, SPATA20, TOPAZ1, ICA1L, PUS7, SLC7A4, TMEM176A, KRABD1, DYNLT3, BIRC3, POGLUT3, CLEC2D, KRTAP5-1, JAML, GCGR, PARP11, PTPN7, ATP8A1,
MAPK6, RNF181, STRN3, RALY, SOCS3, HECW2, VKORC1, EFHD2, ODR4, PABPC1L, PHF14, TTC39B, CTC1, HLA-B, DKK3, NR1I3, CAMP, GPRIN1, GPR15LG, TAX1BP3, PIGB, UBE2D4, BSPH1, SLC4A10, RAB8B,
KCNE5, CCDC92, CEL, PCDHA9, SLC7A3, RNFT1, MAEA, ENPEP, CBLN4, ZNF366, SNTB1, DTX3L, SIRT5, COL22A1, PLCD4, SH3KBP1, STOML1, EGLN1, PDIA2, BIN2, H2AZ2, RAP1GAP, FUT4, SLIT3, MIF4GD,
MCEMP1, GAB1, DDX1, EGF, CISD2, COX8C, CLPP, CCR6, TPPP3, C4orf51, AXL, MSGN1, LUZP1, XXYLT1, MCRIP2, TMEM60, SPECC1L, VIPR2, ITPRID1, C19orf25, UIMC1, PRR23C, LONRF1, EEF1D, SELPLG,
ACAT1, H2BC17, THEMIS, APOH, HEXA, LAMA1, AMELX, SCAI, ADRB3, HELZ2, GNA13, PPIG, CLEC3B, RUBCN, SLC9A3, ITGA4, CALD1, DUSP22, POU4F3, SCCPDH, POR, KLHDC4, ZNF280B, ARB2A, TRIM13,
RFX4, IGLL1, ZSWIM4, SACS, OGG1, XKR9, AKAP8, SNCG, AIDA, TACR1, ATAD3C, GET4, DLGAP4, SNX14, ZNF212, TMEM121, KCTD21, CAPN14, CEP70, FAM91A1, USP32, DCAF4, ISG20, PHRF1, LMF1,
ARPC2, RASGRF2, THAP12, POT1, MMP7, AGRN, PRTFDC1, BAMBI, CPSF4L, AP5S1, MBTD1, LAYN, CMSS1, KRT40, DNAJC12, UCN, EEF2K, COG6, SMIM19, ZNRD2, PHYKPL, GPSM3, KDELR3, PANK3, IFT140,
ARHGEF10, H2BC14, NRXN3, ACSM6, NACA2, GPR78, PDLIM2, GPR26, EFCAB3, BTBD3, MLF2, TM9SF2, TMEM165, SDK2, OAS1, C18orf63, HTR6, UGT1A5, EPC2, PSPC1, NUP35, ZNF28, PTPRH, DPF1, CEP15,
SPIC, RBBP7, UNK, BET1, TMEM138

Gene list: KINGS1
Anaplastic Astrocytoma cell line (Cancer Dependency Map)
Link: https://depmap.org/portal/cell_line/ACH-002257
